Gene list: PMC10196252-Table 1.XLSX-SD2017vsBartha K Deg Up-Gene Name
Species: Homo sapiens
Database: Enrichr library Rummagene signatures
Study: PMC10196252
Set type: gene sets mined from supplementary tables of open-access papers
Resource: https://rummagene.com/

Labelled up (1935):
SETD5, CASP9, SWSAP1, LRP2, ARHGEF17, CAP1, HEATR3, SSR1, STRIP1, STX6, UBAP1, SEC61A1, FITM2, RANBP3, ETV3, SPRY2, KCTD12, DISP1, RAD54L2, CALU, GORASP2, PPM1A, RBM28, WDR48, LMNB1,
SPRYD7, CDK12, HMGB2, SRSF5, NID2, MSRB3, LHFPL2, CBR3, WDR26, KDM2B, DNMT1, KBTBD4, RNASEL, SENP2, ACSL1, BARD1, FOXO3, TACC2, SETD4, FZD5, STK4, ZNF317, SEC31A, ARID5B, ESPL1,
DIP2B, SLC39A9, SYNJ2, EHD4, TRAF5, BLTP2, DNAAF2, OCA2, PSMD7, CDIN1, GIT2, RNF34, WDFY3, REEP5, MEAF6, TSPYL4, SUN1, TLE4, PPCS, APOLD1, CUL1, POLR2C, FOXC1, FAM120C, NUP58,
PCNX1, TBC1D2, PLXNB1, GPD1L, CSTF2T, LYN, HDAC8, RIPK1, SAV1, ELMO2, TSSK4, COX15, PTGFRN, GAB1, NDC1, MOCS3, CCDC136, AIDA, LRATD1, FAM114A2, EXOC6B, MTOR, DTL, KLF11, ELAPOR2,
GLIS3, PLCG2, YPEL2, CFL1, DRC4, BMF, IRX5, GAREM1, ZNF697, RAB22A, TBC1D30, PPP1R7, DMRTA1, H1-3, G3BP1, TADA2B, TTI1, PJA1, AHCYL2, CIAO1, ANKRA2, S100A10, HOXB5, MAP3K11, BRD7,
PDIA3, HNF4A, LRIG3, CDCA3, ALAS1, AMER1, NALF1, TIGD2, RFX2, AP5B1, B4GALNT3, ATXN1, TOM1L2, PRKCH, SPON1, TMEM252, MTHFR, TBCCD1, NPR3, CDK2, PITHD1, GPN1, TTPAL, ARG2, EIF4H,
MBD1, TMEM177, FOXA1, RAD54L, STMN1, PARS2, LEMD3, INTS14, MX1, CECR2, LMCD1, GIGYF1, SLC38A12, DYRK1A, NFE2L1, EWSR1, INSIG1, AURKB, SLC35F6, POLR1B, FJX1, TTLL4, PPM1H, ZNF410, PIP5K1C,
DNAJB5, RRS1, CCDC138, CHAF1B, TSPYL6, CNNM3, DLGAP1, CYP26B1, COMMD6, GPAM, ICA1, KIAA0040, GRAMD1B, PEX2, LARP4B, EMX2, STT3A, NEU3, KLF13, AKAP10, SETBP1, SYDE1, PLPP6, ZC3H10, CNNM2,
OXTR, TLN2, GBF1, CCNF, KLHL12, DAG1, AK5, LOXL3, KIF3B, MTMR4, ZNF786, ITGA10, DAB2IP, MAP1S, CPT2, ATXN7L3B, VANGL1, PTPRJ, NT5DC3, PSME3, KLF9, IRF2BP2, WNT9B, TMED8, CLCN5,
CLASP1, PHKA2, DIO1, CCN2, PDXDC2P, SUV39H1, PPIC, SORBS2, NIPSNAP2, APP, NDUFS1, PRR15L, BCL6, GOT2, FANCI, SKA3, HOXD9, ZHX3, RASSF10, KIF7, ALPK3, CCAR2, SNX27, MYB, CSF1,
PRKDC, BLOC1S4, LAS1L, COA7, BPGM, PARM1, HABP2, B3GNT7, SPRY3, UBP1, MAGI3, EIF2AK1, SNAP47, DUSP6, SAE1, CMTR1, ENPP2, TMEM164, RAB11B, CYP51A1, KIAA1217, BMPER, SIAH1, MCM10, RBM14-RBM4,
MTHFD1, GCH1, FUS, LIMD1, DIXDC1, ABCF1, SLC19A2, NRP2, SETD1B, CEP85, RSBN1L, SLC37A3, ASCC2, NGRN, DPH3P1, SKAP2, KDM3B, DNMBP, YTHDF2, CITED2, CHMP4BP1, WBP11, ZNF518B, MON1B, AP5S1,
ENDOD1, BPNT2, SPIDR, RGS20, WDR11, WHAMM, FBXL18, ZNF217, MORC4, PSEN2, FCGBP, MARS2, DHCR24, PRPF4, TUBGCP5, BMP4, DCTD, TYMS, MTCL1, BAHD1, KIF20A, COG2, IARS1, GIT1, CDC7,
THBS1, SMC1A, SLC35A4, GRK6, CYP2U1, SNX33, RAB31, MTMR12, NMT1, RNF185, POU4F1, CENPW, NUP93, MAP1B, CHDH, GADD45A, BET1L, SLC35C1, CRIM1, CNOT3, TRIM8, PRR11, ZSCAN2, WDR33, FBLIM1,
OSBP, BAG4, GTF3C4, IP6K2, RAB11FIP3, LZTS3, GLCCI1, PHOSPHO2, CDKN1B, GLG1, EFCAB14, DYNLT1, WWP2, HECTD4, PDP2, MMGT1, DUSP10, LRIG1, RMI2, ITPRIPL1, MEN1, PACSIN3, GINS4, PLEKHM1, GPRC5B,
CABIN1, MORF4L2, INTS5, SART3, PKD2, ARL16, TSTD2, ABCA1, TARS2, ZNF689, TREX1, EXOC8, PCBP1, GOLGA7, DUSP7, MAD2L1BP, BTBD3, NR2C2, MAVS, ABCC2, SLC35E2B, PGAP4, ZNF469, NCBP3, TSPYL1,
CENPA, PANK1, UBXN4, PARD3, CHMP4B, RIC8B, HIF1AN, PPP1R9B, BAG5, CPT1A, TRIM56, TJP2, ZNF473, BCCIP, GNB1, SNRNP27, LZIC, DUSP14, FZD7, TGFBRAP1, PPP2CB, ARF6, MTMR11, COPB2, CDCA8,
TIPE1, TUT7, RDH10, MLXIP, MRPS5, SLC22A15, PCSK5, FMN1, PPM1D, CSNK1D, CTCF, ATP6V1B2, ZNF516, ZDHHC13, MTMR3, WASHC5, USP4, RNF145, KSR2, JAK1, LRRC10B, BRPF3, GDF9, PIM1, SP9,
POFUT4, TFAP4, RPA1, POMK, TGS1, HYOU1, SIRAL1, ELOVL5, SLC6A6, PDGFC, SYDE2, LUZP1, NCK2, UMPS, SEC23IP, FLRT2, MRPL39, NFKB1, TNPO3, EFNA5, NDUFV3, SLX4, ZCCHC9, DCLRE1B, ZNF609,
PSPC1, PDXDC1, SMAP2, EPM2AIP1, SLX4IP, SLC39A11, SOX9, CGN, PKHD1, DPH3, E2F8, WDR20, TXNRD1, SP1, PSKH1, TRIM11, SCAMP2, FICD, RPN2, MAP3K3, EHHADH, POLE3, RPAP1, BTRC, YEATS2,
MAP1LC3B, RTN4IP1, ZMPSTE24, PPM1L, SLC3A1, TROAP, RHNO1, ACLY, COG3, USP30, EGF, PHF13, HASPIN, ZNF827, SIK2, NNT, STRADA, CHST11, ZFAND5, CBX5, KDM4A, MGAT5, NR2F2, PABIR2, NOL11,
CWC25, NOD1, PPAN, BMPR1B, ATP2A2, TPX2, EFNB1, CPNE2, RTTN, CC2D2A, ANKHD1-EIF4EBP3, PRDM4, XPO7, ADAMTS14, IER3, MCL1, ADCY7, TMEM242, ADCK2, PDPK2P, ARIH2, LZTS2, NUBP1, SRSF1, PPP1R8,
TEC, HOXA9, EIF4E2, EEF1A1P5, SLC10A2, VPS35L, COL12A1, PDHX, OGFOD1, EXOSC10, ARMCX5-GPRASP2, AMOTL2, MARVELD2, RIOX1, RBBP5, SVIL, TRPS1, RCC1, ELF1, PLAGL1, ANKRD54, PTPRA, RTF1, SLC35E2A, SLC36A1,
CCDC97, RAB15, GTPBP2, ZNF740, UBE2C, HSDL1, AHNAK, RELA, TTBK1, FMC1-LUC7L2, HPF1, SLC12A6, INSR, PPAT, FKBP5, TOX, EI24, FAM110C, M6PR, CTTN, PHF19, GSR, DOCK8, CLDN8, RNF26,
MRPL34, GORASP1, DDX28, MRPL36, ZNF629, PIGR, TECPR1, PIGC, FAM20B, ADGRL3, RTCB, FUCA2, ELAVL1, UBN1, ANKLE2, DTX4, SOX17, UTP23, SUPT6H, YWHAQ, SRRM2, MAN2A2, RGS12, DNAJC16, CHRAC1,
GATAD1, CHD6, TBC1D20, FAM107A, RFXAP, SMAD3, ZNFX1, ELP3, METTL21A, JADE1, SLC26A1, LETM1, CDC14B, TMEM192, NLN, SPATS2L, HCCS, GNE, SSH1, NSF, PDHB, GPR107, XRN2, PIGM, PLEKHG1,
SLITRK2, ACVR1B, NAA35, ZNF207, FAM217B, RDH14, TPM3, BTD, ANK2, MSC, SEC24C, ADAP2, OS9, EXTL3, LBR, MFAP3, SLC23A2, HLCS, SLC33A1, NEMP1, SLC16A6, SRSF6, PANX1, CNNM4, FDFT1,
RHPN2P1, G6PD, ZNF668, GRAMD2B, OTUD7B, KIF14, MAML2, LDLRAP1, KIAA0753, RAB35, TEDC1, MFN2, TMEM127, PPP6R1, PPP2R1B, GNA12, TMEM167B, ZNF526, CHAF1A, ZBTB40, SERINC3, TULP4, TMEM184C, BRD8, ESYT2,
PPARA, CTDSP2, PIAS3, STAT1, CDK14, CLUH, KIF16B, IGSF9B, TLNRD1, UBQLN2, CENPL, KLHL27, PEX11A, XRCC5, FZD1, MAPK14, PGPEP1, DYNLRB1, NFX1, RAB1C, MAU2, NSMAF, AKIRIN2, TMEM186, ABCF3,
ARMH3, SLC26A6, BICD2, TRMO, RNPS1, CYP1A1, RNF103, POLH, SH3BP4, KLF6, TBC1D5, PARP11, TMX4, PTPRM, ARL2BP, WNT5A, GGCX, SIN3A, ZFYVE9, CIPC, ADGRG1, OTULIN, SETD1A, KMT5B, IFT54,
RMND1, MYD88, TRMT10B, FAM117B, PHF8, ZNF281, SREBF1, PRKCE, SALL2, KDM5A, PLEKHA6, PRKCD, NOM1, PRMT6, ONECUT2, CCDC8, NIPAL3, PCSK7, ZRANB1, FAT1, SERTAD4, RPRD2, MID1, DYNC1LI2, NPC1,
KIRREL1, TRIB1, GUCY1A1, KDM3A, ATG2B, OTX1, ERAL1, SMPD4, SLC9A3, E2F2, EHMT1, SCRN1, CARD10, MLH1, CYFIP2, DNAJB6, TSC22D1, INTS7, VPS18, CC2D1B, CRKL, HSP90AA4P, BBS2, OCLN, MAF,
METTL6, PFAS, GTF2H3, HNRNPF, MAP1LC3B2, ADNP, NUP160, TMEM214, TBX15, NFRKB, DOLPP1, PHF20, TNFRSF11A, ALDH6A1, IRX3, TRIM45, PCYT1B, ELP2, DNM3, BHLHE40, CCDC85C, SLC25A12, COL14A1, LIMA1, GATAD2B,
KIF13B, RBM22, PRKRIP1, ARHGAP35, FA2H, PARP1, ZNF687, H6PD, DDX59, ARHGEF37, LIG3, ING5, TLE1, HEATR6, MFHAS1, MPZL1, DYNC2I1, EXOC4, RWDD2B, MIS12, CNOT2, AP5M1, DYNLL2, CDC42EP2, ECHDC3,
SH3BGRL2, TSNAXIP1, ERC1, ZNF398, DDX39A, MED10, IRF2BPL, COPG1, PUM1, BICDL1, WWC1, ZNF319, CMTM6, COLEC12, RABIF, GART, BCL2L1, IGSF11, UTP25, CARMIL1, EPAS1, BCKDK, SCUBE3, PIK3AP1, RHOU,
ADH5, ATP23, ZNHIT3, ARCN1, EP300, HKDC1, DLGAP4, HJURP, BRD3, PAG1, DENND2B, SERAC1, CBX2, IWS1, TRPC4AP, FAHD1, CGNL1, PRELID2, FAM222B, SH3D19, ADCK1, STX3, PRKAR1A, ANKRD17, SACK1D,
WDR31, CCDC71, ANKRD33B, ZC3H7B, ME1, EMP2, GIPC2, RNF20, SALL1, ESYT1, UPF3A, LNX2, MAP2K7, ENTPD7, ZNF623, CEP19, CARD6, NUP205, MANSC1, CRLF3, CTNNA1, TACR1, ENGASE, WDR6, IGSF3,
RALGAPB, CCDC174, AMOT, TRIM41, ATPAF1, DSTYK, NCAPG2, LRRC8B, MAP3K9, DTX2, GZF1, DAB2, GNAS, FHAD1, CORO2A, AKNA, TP53BP2, UBA1, GGNBP2, TPD52, NISCH, FAM124B, SNX30, BCL7A, SFT2D2,
RNF10, OGA, POPDC1, UBE2G1, TMEM86A, RASSF4, MAOA, RASAL2, TM9SF4, CDC25C, FOXD2, PELO, SLC46A1, MICAL3, SPNS2, POLR1A, AMFR, DDX23, AGAP2, CCDC71L, AREL1, ZNRF3, ID4, EGR1, SLC26A2,
MTRF1, PSEN1, POR, FANCC, ARL4A, PRUNE1, EIF4ENIF1, TMEM50B, RNF41, FAM110B, EPB41, PARP16, COL8A1, SORL1, INHBB, FAM168B, H3-3A, ADAMTS17, MTHFD2, PDIA6, EPRS1, SMUG1, TMEM209, P3H2, PIGS,
HERC2, SLC43A2, AOX1, TCERG1, HSP90AA1, ATP1B1, NECTIN3, NDUFAF1, SH3PXD2B, ZCCHC3, NMT2, ANKS6, CDC23, SH3GL2, PSMC1, PARD3B, PPAN-P2RY11, TSLIG3A, RFX1, UHRF1, ZNF236, SETD7, CNOT9, TRADD, SUPT7L,
AP1M1, MEOX1, CCDC87, MX2, CDKN2C, PLEKHS1, PRPF8, ANKFY1, REXO5, CLK3, VAX2, ZNF395, HMGCS1, RNF213, PTGER4, TMA7, PIGV, PDCD11, PGRMC2, ATE1, SLC35B4, NCAPD2, FRMD4A, RBM47, YY1,
ZNF142, FNTA, ARNT, POU3F3, FNDC5, NHSL1, MNT, ATG9A, NUMA1, ARHGAP29, DDX20, RASSF5, ADAM17, IRS2, WDR91, CCNB2, CANX, NRBP1, PTPRF, SF3A3, RTN4RL1, FTSJ3, DCP1A, EEF2K, FAM149A,
HAUS5, ZBTB46, DEPDC5, PCIF1, ERAP1, NSUN2, TNFAIP3, CASP2, CDR2L, DHX34, DCTN1, CLK2, RBM4B, UNC119B, ING2, ADAR, ANKLE1, TEX2, HSD17B4, LIPG, TIGD3, CKS2, GRB7, WDR82, FLVCR1,
SLC29A3, FOXD1, MAPKAP1, MCM3, NUAK2, CTNND1, SRGAP1, KLHL42, YWHAH, FGFR2, NAA40, SELENOS, EPCAM, AGK, ITSN1, TANGO6, CBX8, KCNQ5, DHX32, PAPSS1, FBXL19, GCLC, SEMA6A, SUOX, YJU2,
FEM1B, HOXB2, MED19, ATP6V1D, UBE2A, TMEM62, LMO7, AGO3, WDR7, CENPO, SERBP1, RAD23A, PKDCC, CADPS, RNF24, DOCK9, TMTC1, TSN, LRRC1, NVL, ARRDC2, KHDRBS1, WWC2, CYB5B, RUBCN,
NLRC3, RHPN2, CDC6, SERTAD3, HNRNPU, SLC11A2, TLN1, SLC38A7, PDCL, ZNF746, PHAF1, ULK4, PSMD14, SLC25A32, RIOK1, HARS2, ANAPC5, EPB41L2, FOXM1, NCAPD3, ARID1B, EMC1, VPS13D, KPNA6, TGIF2,
KLF5, DPM2, UBE2T, CCT3, CREB3L2, HP1BP3, AFAP1L2, TTC4, FZD4, KCNJ5, TXNDC12, MARVELD1, PXN, SDR42E1, ARF4, CCSAP, ATP2B4, BRCC3, SLC5A1, ATRIP, CCDC51, NCOA2, GPRASP2, EEF1A1, TMOD3,
ALDH18A1, HYLS1, EGFR, DAZAP2, DOCK5, NRDC, UBE2H, SOX4, NPTN, POLE, SMTNL2, PPP6R3, KIF2C, TBC1D10B, NUP62, RAB8A, UCHL3, IL22RA1, TTC17, CALR, AKAP8, ATP6V1C1, LCMT2, BAZ1B, TERF2,
ANAPC1, ALS2, KIF18B, KHNYN, FOCAD, NAF1, GOT1, ACTN4, LONP2, PRDM1, SF3B3, JPT2, FTO, CASP7, MSH6, KAT5, LRRC59, ULK2, HOMEZ, RNF114, TM4SF1, CHERP, STAU1, TTLL9, SLC20A2,
EIF1AD, NXPE3, CLCN6, HOXA10, YAE1, S1PR2, CASKIN1, ZFP36L2, GARRE1, CBX6, RBM12, CTDP1, TMOD4, CEP192, DDX27, CAPNS1, DZIP1L, RFWD3, RCBTB2, DENND1A, HRH1, DCTN5, KIF1B, DDAH1, H3-5,
DPYD, CPOX, ZBTB26, TRIM25, INCENP, GP2, ATXN1L, PDCD7, FDXACB1, AFG3L2, EIF4G1, ZSWIM1, BHLHE41, PAFAH1B2, TFIP11, EFHC1, RNFT2, BECN1, PRKAA2, PNRC1, SMARCA2, AMIGO2, ACAT2, COX19, PAN3,
PLXDC2, NEK2, HPS4, FGF18, TCEA3, MAN1C1, ZZEF1, ORC1, SLC15A4, SLC4A1AP, SYT11, MICAL2, SPRY1, WDR45B, OSR2, TBC1D8, SUGP1, FOXA2, PATZ1, PPP3R1, UBQLN4, SLC44A1, PAFAH1B1, AP1G1, COPG2,
TRA2A, KICS2, ZNF496, ZNF106, ZNF608, SLC16A2, HUNK, STIP1, HSPA12A, SMAD1, RAP2B, LDLRAD4, JAG1, SON, FAM193B, LRRC8A, GAL3ST3, IDH3A, COL4A4, API5, NOL6, RBM14, HACD3, ESYT3, WBP1L,
SNX29, PTPN1, SHQ1, DDX42, CDH1, GINS3, PCMTD2, MTMR6, TADA2A, PCDH1, ITGA6, ANKRD13A, NFXL1, RGP1, SNRNP35, CEP250, EFTUD2, ARHGEF10L, TAF7, RAB1B, RFFL, USP28, SPIRE1, SLAIN1, TP53BP1,
PIGB, ACAA2, ASF1B, MORN4, ZCCHC2, THBD, RAI14, DIPK2A, SMAD6, GPR173, TMEM140, CENPT, TRAF6, USP6NL, PROSER2, NUP133, POP1, TP53INP1, CTNNBL1, DNAJC18, UBIAD1, ABAT, TRAF3IP3, TRAPPC11, SWAP70,
E2F4, ZNRF1, B4GAT1, SLC19A3, GPAT4, KAT14, TCF19, PTP4A1, TUBB, ARF1, KIAA0513, TMTC4, ZBED4, NAA20, ARHGEF2, PHLPP1, ALG2, ATP6V1A, HBP1, TRAF1, CSNK1A1, HOXD8, USP7, TRIM32, SHROOM3,
IL34, GPT2, PLEKHM3, RAF1, FANCD2, SNX29P2, NEIL3, HNRNPH2, CDCA7, MLX, PHYHIPL, CTC1, RIN2, RAD1, ADGRA3, NCDN, MMUT, COL1A2, PDPK1, LRATD2, STARD7, UPF1, CSNK1G2, ZDHHC5, ITPR1,
MRM2, ERMP1, TMCC2, LRRC8E, ARFGAP2, ERCC3, KMT5C, RGL1, ACOXL, CLDN1, TEX10, F2RL1, ZSCAN20, SACS, SLC35E1, AKAP1, PDIA4, MEPCE, CDC37, MARK3, POGK, SEMA4D, SLC9A6, PPP1R21, EGR2,
ADAMTS1, FOS, DGCR8, TFAP2A, KDM4B, ADM, BACE1, H1-0, ARL10, PPP2R3B, TSKU, SYNM, RAB7A, ABHD6, RPTOR, SCO1, ZNF646, SQLE, EVPL, DSN1, HMG20A, PXMP4, PPP1R13B, GPATCH1, TAOK2,
PACSIN2, TBC1D2B, PHKG1, UCK2, EFHD2, WASL, IP6K3, TLR4, AP4B1, ARHGAP24, FAF2, PHETA1, CDC25B, CAT, EZR, HOXA5, GLYR1, WDR19, GPX3, XRCC3, TRIM38, KRI1, SLC17A5, CEBPB, ARHGAP12,
TMEM63A, FIBIN, CTBP2, ARHGAP1, ACO1, DDX17, SPRTN, KIAA2012, SLC35D4, SAMHD1, SMAD7, BCAR1, WDR53, MDH2, STK24, EHF, INTS12, GRPEL2, CNOT11, ORAI2, NEURL1B, CHTOP, TBC1D16, TMEM165, ZNF326,
INO80, IRS1, PFKFB2, EVC, POLR2B, DDIT4, PPP1R10, AGAP1, EIF3B, ECD, SMPD1, CELF1, BRI3BP, FAM53C, RGMB, IQGAP3, NFATC2IP, CHD8, RAB32, UBE2I, FMC1, USP12, NF2, SMARCAL1, EIF4A1,
SCD, ANKHD1, DNAAF11, CYB5D2, MBD2, HACD2, SPATA2L, ACTR1A, CFAP184, CLP1, NRDE2, CRK, RWDD2A, NEURL1, PHLDB1, MYO7A, GTF3C2, ENC1, EIF4A3, C2CD2, CCT5, PALM3, ATG3, ZDHHC9, SEL1L,
PRSS53, MCAM, RNF169, DNAJB12, SLC61A1, MCM7, POMT2, PPP1R3B, HOXA13, PNMA1, TRIP12, JOSD1, ZNF655, FBXL5, DHX33, DCBLD1, EFL1, ZMYM2, FAM193A, ANKRD11, DHX8, DROSHA, SGMS1, SYNRG, KCNJ2,
STN1, RNF7, HNF1B, PSMA4, ASH2L, CRY1, PNPLA3, HEATR1, ST6GAL1, HTATIP2, LGI3, ABL1, SGK1, CLDN2, FZR1, PIK3R1, CASC3, PANK2, P2RY1, CABLES2, OARD1, PIP4K2B, MCM6, SIX1, PLEKHA2,
KIDINS220, GAS2L1, SPTAN1, OSTF1, E2F6, NUP98, BRD2, EZH2, NTN4, MGAT1, ZC3H13, SLBP, MAP2K5, ABCG1, ALDH3A2, TBL2, SLC25A13, PHYKPL, MERTK, GEMIN4, HMOX1, TRIM65, DHX16, TTF2, CYRIA,
ZDHHC6, GATA6, SMARCC1, THRAP3, SPATA2, GCN1, NRP1, NCAPH, GLCE, WDR24, FOSL2, DNAJC6, RBM15B, THAP11, NFATC3, GAPVD1, ETS1, ZFP36, FBF1, RALBP1, PAF1, EIF2B5, EPHB4, NOTCH2, PKP4,
PPP1R3D, CAPZB, ZXDC, RMND5A, ANO6, TMA7B, PRRC1, TANC1, MED24, STX18, POFUT3, CXXC5, PSMD1, MAT2B, PKP2, SAP30L, MTA2, PITPNA, GPR161, FIGNL1, ARPC2, CCT2, RHBDL3, ETFDH, VAPA,
MED14, STYK1, FERMT1, RALGAPA2, RNF14, OTUD1, GTF2I, HSPA2, TWIST1, KCTD20, CSTF1, QTMAN, SRSF2, DDX24, BCL2L13, ATF3, USP54, SAFB, CREBZF, ZNF318, KLHL14, SLC29A1, ANKRD42, CARHSP1, HIPK1,
ADO, QRICH1, HMGXB4, PIM2, PMS2, MAP7D1, NBAS, EFNA4, ABCA3, PARN, LHFPL4, HS6ST1, TIPARP, MAPRE2, CPSF2, PGAP6, TWNK, UBTD2, VLDLR, DNAJC14, KRT10, NEK9, MTFR2, RTL6, TMED4,
TM7SF3, CASKIN2, ITPRIPL2, PTGR3, ANKRD27, PHACTR4, OTUD3, RASSF3, ENPP6, DEF8, ING3, NCOA3, LSM6, ATP13A1, TRIB2, ADAMTS15, KEAP1, CYREN, LFNG, BCAS1, CNOT8, DENND3, SP8, BTG2, TMEM74,
SFT2D1, SNX19, GOLM1, CYP26A1, LBH, MAP2K1, DACT1, SOAT1, AKAP12, RAB5C, PHF11, RAB11FIP4, SRPRB, DEGS1, RRM1, F2R, PYGL, ARHGEF40, PPM1B, SFXN3, PTK2, KANSL3, SPTBN1, NUP153, TXLNA,
ATOH1, KLHDC7A, RECQL4, CYLD, LSS, SLC38A2, DNAJC3, FAT4, SLC1A1, PDIA5, AMIGO3, EML6, PIAS4, ITGB3, FEN1, ALDH1B1, SGPP2, MORC2, TRAM2, DAPK1, SASH1, RABEP1, WDR81, PLK2, TMEM97,
MKNK1, UBE2Z, AGFG1, TCF7L2, CRACD, PRRC2A, TRPV4, ST3GAL2, FHIP1A, MIMS1, KANK1, DEPDC1B, SESN2, COPA, FYCO1, KCNK5, ZFYVE1, SSH2, NRF1, CYB561D1, CFAP45, DLAT, SORT1, PRRT1B, VEZF1,
WDR59, FAF1, LYRM9, LCLAT1, PRXL2C, MTRFR, NBR1, MTM1, SAP30, KAT7, TRAK1, RAB9A, ZFP36L1, SYTL4, NUP88, ZNF445, CHN2, FAM120B, RRAGA, SERINC5, RBM26, HES1, MED28, HERPUD2, PIK3R4,
TAF5, GMPS, ADD1, RBM5, USH1C, AVL9, FAN1, OAZ2, GIGYF2, KANK2, LURAP1L, CDC14C, EXT1, GPR19, RAB11FIP5, ANKS4B, CRAMP1, CDCA7L, PPP1R15B, HOXD4, ASB1, NUDT19, KLF15, RABEP2, CKAP2,
TNFRSF8, LRP6, PIP4K2A, TCP11, DIPK1A, SLC43A3, PDSS2, TAMM41, TIMELESS, CDC42SE2
